GO term: protein nitrosylation
Species: Bos taurus
Database: Gene Ontology annotations
Description: The covalent addition of a nitric oxide group to an amino acid within a protein.
Identifier: GO:0017014
Synonyms: protein amino acid nitrosylation
Parent terms: is a protein modification process
Child terms with annotated genes: peptidyl-cysteine S-nitrosylation (2)
Aspect: biological process
Evidence codes: IDA direct assay

Genes annotated directly (1):
- DDAH1 (dimethylarginine dimethylaminohydrolase 1): acts upstream of or within, IDA PMID:12441345

Further genes annotated to more specific terms (2):
- GAPDH (glyceraldehyde-3-phosphate dehydrogenase)
- NOS2 (nitric oxide synthase 2)
